Organism: Mus musculus
Source: Gene Ontology annotations
Aspect: molecular function
Evidence codes: IBA biological aspect of ancestor; IDA direct assay; IEA electronic annotation; IMP mutant phenotype; ISO sequence orthology; ISS sequence or structural similarity

Genes annotated directly (7):
- Edem1 (ER degradation enhancer, mannosidase alpha-like 1): enables, IMP PMID:20065073; ISO
- Edem2 (ER degradation enhancer, mannosidase alpha-like 2): enables, IEA; ISO
- Edem3 (ER degradation enhancer, mannosidase alpha-like 3): enables, IDA PMID:16431915; IEA; ISS; IBA; 1 more
- Man1a (mannosidase 1, alpha): enables, IEA; ISS; IBA; ISO
- Man1a2 (mannosidase, alpha, class 1A, member 2): enables, IEA; ISS; IBA
- Man1b1 (mannosidase, alpha, class 1B, member 1): enables, IMP PMID:15294975; IEA; ISS; IBA; 1 more
- Man1c1 (mannosidase, alpha, class 1C, member 1): enables, IEA; ISO

GO term: mannosyl-oligosaccharide 1,2-alpha-mannosidase activity
Catalysis of the hydrolysis of the terminal (1->2)-linked alpha-D-mannose residues in an oligo-mannose oligosaccharide.
Identifier: GO:0004571
Parent terms: is a mannosyl-oligosaccharide mannosidase activity
